Gene set: PC(20:0/20:3(5Z,8Z,11Z))
Species: Homo sapiens
Database: Harmonizome dataset HMDB Metabolites of Enzymes
Link: http://www.hmdb.ca/metabolites/HMDB08277
Set type: metabolite
Association: protein-metabolite associations by manual literature curation
Measurement: association by literature curation

Genes (77):
ABCB4, APOA5, ARFGAP1, ATP10A, ATP10B, ATP10D, ATP11A, ATP11B, ATP11C, ATP8A1, ATP8A2, ATP8B1, ATP8B2, ATP8B3, ATP8B4, ATP9A, BDH1, CEPT1, CHKA, CHPT1, CLC, LCAT, LPCAT1, LPCAT2, LPCAT3,
LRAT, LYPLA1, LYPLA2, MOGAT2, PCTP, PCYT1A, PCYT1B, PEBP1, PEBP4, PEMT, PITPNA, PITPNB, PITPNM1, PITPNM2, PITPNM3, PLA2G10, PLA2G12A, PLA2G12B, PLA2G15, PLA2G1B, PLA2G2A, PLA2G2C, PLA2G2D, PLA2G2E, PLA2G2F,
PLA2G3, PLA2G4A, PLA2G4B, PLA2G4C, PLA2G4D, PLA2G4E, PLA2G4F, PLA2G5, PLA2G6, PLB1, PLCD3, PLD1, PLD2, PLD3, PLD4, PLD6, PLSCR1, PLSCR2, PLSCR3, PLSCR4, PLSCR5, PLTP, PNPLA6, PTDSS1, SCGB1A1,
SGMS1, SGMS2
